Organism: Homo sapiens
Source: Harmonizome dataset DISEASES Text-mining Gene-Disease Association Evidence Scores
Set type: disease
Association: gene-disease associations from automated text-mining of biomedical literature
Measurement: association by text-mining

Genes (34):
LY75 KAT2B CLEC4A GAP43 RIMS1 CHST3 PLG PRKCD AGPS TNFRSF13B TNF CD79A PSMA7 CD4 TNFRSF11A DEFB1 CDH3 IL17A TCHH ADORA1 SERPIND1 CCNE1 CXCL5 CXCL2 LGALS7
TLR4 CCL20 ITGAM CXCR2 CTSC DDIT3 APOLD1 CAMP DNAH8

Gene set: pneumonic plague
A plague that results_in infection located_in lung, which results from direct inhalation of the bacillus and has_symptom fever, has_symptom chills, has_symptom cough and has_symptom difficulty breathing. (Human Disease Ontology, DOID_10398)
